# diphthine-ammonia ligase activity

Organism: Caenorhabditis elegans
Source: Gene Ontology annotations
Aspect: molecular function
Evidence codes: IBA biological aspect of ancestor; IEA electronic annotation

Catalysis of the reaction: ATP + diphthine + NH4 = ADP + diphthamide + H+ + phosphate.

Genes annotated directly (1):
- dph-6 (Diphthine--ammonia ligase): enables, IEA; IBA

Identifier: GO:0017178
Parent terms: is a acid-ammonia (or amide) ligase activity
